Organism: Pseudomonas aeruginosa PAO1
Source: Gene Ontology annotations
Aspect: molecular function
Evidence codes: IBA biological aspect of ancestor; IEA electronic annotation

Genes annotated directly (3):
- PA4172 (nuclease): enables, IEA; IBA
- crc (catabolite repression control protein): enables, IEA; IBA
- xthA: enables, IEA; IBA

GO term: double-stranded DNA 3'-5' DNA exonuclease activity
Catalysis of the sequential cleavage of mononucleotides from a free 3' terminus of a double-stranded DNA molecule.
Identifier: GO:0008311
Synonyms: double-stranded DNA 3'-5' exodeoxyribonuclease activity
Parent terms: is a 3'-5'-DNA exonuclease activity; is a double-stranded DNA exodeoxyribonuclease activity
